Organism: Homo sapiens
Source: Enrichr library BioPlex 2017
Set type: proteins that physically interact with the named protein or belong to its complex
Resource: http://bioplex.hms.harvard.edu/

Genes (16):
- CHRND (cholinergic receptor nicotinic delta subunit)
- TNFRSF1A (TNF receptor superfamily member 1A)
- LPAR1 (lysophosphatidic acid receptor 1)
- ATP5F1B (ATP synthase F1 subunit beta)
- TMEM171 (transmembrane protein 171)
- MPP7 (MAGUK p55 scaffold protein 7)
- IPPK (inositol-pentakisphosphate 2-kinase)
- SDCBP (syndecan binding protein)
- CD70 (CD70 molecule)
- CSGALNACT1 (chondroitin sulfate N-acetylgalactosaminyltransferase 1)
- STXBP1 (syntaxin binding protein 1)
- ADGRE5 (adhesion G protein-coupled receptor E5)
- STXBP3 (syntaxin binding protein 3)
- SEC63 (SEC63 protein translocation regulator)
- STX4 (syntaxin 4)
- DLG1 (discs large MAGUK scaffold protein 1)

Set: GPRC5B
